PLPPR2 (Homo sapiens): relations recorded in curated interaction databases

PLPPR2 interacts with ANAPC10 (BioGRID) [PMID 26186194]; ARF5 (IntAct/BioGRID) [PMID 26186194, 28514442, 33961781]; ARL13B (IntAct/BioGRID) [PMID 32296183]; BCL2L1 (BioGRID) [PMID 33961781]; C9orf40 (IntAct/BioGRID) [PMID 26186194, 28514442, 33961781]; CACHD1 (BioGRID) [PMID 33961781]; CD79A (IntAct/BioGRID) [PMID 32296183]; CIAO2A (IntAct/BioGRID) [PMID 32296183]; CISD2 (IntAct/BioGRID) [PMID 32296183]; CLDN5 (IntAct/BioGRID) [PMID 32296183]; CLDN9 (IntAct) [PMID 32296183]; COQ8B (BioGRID) [PMID 33961781]; CREB3L1 (IntAct/BioGRID) [PMID 32296183]; CUX1 (BioGRID) [PMID 33961781]; DNAJC12 (IntAct/BioGRID) [PMID 26186194, 28514442, 33961781]; DPP9 (IntAct/BioGRID) [PMID 26186194, 28514442, 33961781]; DSCC1 (IntAct/BioGRID) [PMID 26186194, 28514442, 33961781]; EPN1 (IntAct/BioGRID) [PMID 26186194, 28514442, 33961781]; FAM8A1 (BioGRID) [PMID 33961781]; FANCD2 (BioGRID) [PMID 33961781]; GBF1 (BioGRID) [PMID 33961781]; GYPC (IntAct/BioGRID) [PMID 32296183]; INTS1 (BioGRID) [PMID 33961781]; ISCA1 (IntAct/BioGRID) [PMID 26186194, 28514442, 33961781]; JAG2 (BioGRID) [PMID 33961781].
PLPPR2 interacts with KIR2DL3 (IntAct/BioGRID) [PMID 32296183]; LYPD5 (IntAct/BioGRID) [PMID 32296183]; MARCHF2 (IntAct/BioGRID) [PMID 32296183]; METAP1 (IntAct/BioGRID) [PMID 26186194, 28514442, 33961781]; METAP2 (IntAct/BioGRID) [PMID 26186194, 28514442, 33961781]; NME7 (IntAct/BioGRID) [PMID 26186194, 28514442, 33961781]; ODR4 (BioGRID) [PMID 33961781]; OS9 (BioGRID) [PMID 33961781]; PCDH1 (BioGRID) [PMID 33961781]; PCDH9 (BioGRID) [PMID 26186194]; PPP6R1 (BioGRID) [PMID 33961781]; RNF185 (BioGRID) [PMID 33961781]; RNF214 (IntAct/BioGRID) [PMID 26186194, 28514442, 33961781]; RUSF1 (BioGRID) [PMID 33961781]; SAR1B (IntAct/BioGRID) [PMID 26186194, 28514442, 33961781]; SCN3B (IntAct/BioGRID) [PMID 32296183]; SEC24D (IntAct/BioGRID) [PMID 26186194, 28514442]; SEL1L (BioGRID) [PMID 33961781]; SEL1L3 (BioGRID) [PMID 33961781]; SIGLEC12 (IntAct/BioGRID) [PMID 32296183]; SLC19A3 (IntAct/BioGRID) [PMID 32296183]; SMAGP (IntAct/BioGRID) [PMID 32296183]; SPC24 (BioGRID) [PMID 26186194]; SSMEM1 (IntAct/BioGRID) [PMID 32296183]; STX12 (IntAct/BioGRID) [PMID 32296183].
PLPPR2 interacts with SUSD2 (BioGRID) [PMID 33961781]; SYVN1 (BioGRID) [PMID 33961781]; TMED9 (IntAct/BioGRID) [PMID 32296183]; TMEM186 (BioGRID) [PMID 33961781]; TMEM237 (IntAct/BioGRID) [PMID 32296183]; TMEM259 (BioGRID) [PMID 33961781]; TMIE (BioGRID) [PMID 32296183]; TOMM22 (BioGRID) [PMID 33961781]; TP53RK (IntAct/BioGRID) [PMID 28514442]; TTC5 (IntAct/BioGRID) [PMID 26186194, 28514442, 33961781]; TUBG1 (BioGRID) [PMID 26186194]; TXNDC11 (BioGRID) [PMID 33961781]; UBE2J1 (IntAct/BioGRID) [PMID 32296183]; UFSP2 (BioGRID) [PMID 33961781]; UQCC2 (BioGRID) [PMID 26186194]; VSIR (IntAct/BioGRID) [PMID 32296183]; WDR73 (BioGRID) [PMID 26186194]; YTHDF1 (IntAct/BioGRID) [PMID 26186194, 28514442, 33961781]; ZNF703 (IntAct/BioGRID) [PMID 26186194, 28514442, 33961781].